Organism: Arabidopsis thaliana
Source: Plant Cistrome DAP-seq (O'Malley et al. 2016)
Assay: DAP-seq on PCR-amplified, unmethylated leaf genomic DNA
Peaks: 664
Target rule: peak summit from 1,000 bp upstream to 200 bp downstream of the gene start

Genes with a peak near their start (400):
ABCG25, ACHT4, ACT11, AGP1, AK-HSDH I, AKN2, ALN, AP19, ARF18, ARLA1C, ARLA1D, ASG5, ASN2, ASN3, AT1G01710, AT1G01830, AT1G02290, AT1G02300, AT1G02305, AT1G02590, AT1G02600, AT1G02813, AT1G02816, AT1G04840, AT1G05860,
AT1G11185, AT1G11210, AT1G11220, AT1G11230, AT1G11630, AT1G11640, AT1G12500, AT1G14890, AT1G15320, AT1G15330, AT1G15590, AT1G15870, AT1G19394, AT1G19396, AT1G19397, AT1G19680, AT1G21920, AT1G22470, AT1G23205, AT1G24480, AT1G26590, AT1G26850, AT1G29160, AT1G30515, AT1G34770,
AT1G35210, AT1G44790, AT1G44830, AT1G47970, AT1G55265, AT1G60380, AT1G61260, AT1G61880, AT1G62370, AT1G63100, AT1G64120, AT1G64130, AT1G66245, AT1G66250, AT1G68340, AT1G68350, AT1G71000, AT1G74060, AT1G74448, AT1G74450, AT1G74470, AT1G77550, AT1G77560, AT1G77570, AT1G77765,
AT1G80400, AT1G80720, AT2G01010, AT2G01023, AT2G01100, AT2G01610, AT2G01920, AT2G08986, AT2G09388, AT2G12461, AT2G16586, AT2G18240, AT2G19120, AT2G19460, AT2G20110, AT2G21520, AT2G22690, AT2G22790, AT2G23348, AT2G24240, AT2G24545, AT2G28330, AT2G32320, AT2G34140, AT2G35250,
AT2G35260, AT2G35470, AT2G35480, AT2G36090, AT2G37220, AT2G41178, AT2G41930, AT2G44578, AT2G45290, AT2G45695, AT2G46600, AT2G47360, AT3G03500, AT3G04590, AT3G04960, AT3G05110, AT3G05545, AT3G12100, AT3G12430, AT3G12440, AT3G14595, AT3G16600, AT3G17155, AT3G17160, AT3G17400,
AT3G22100, AT3G25410, AT3G28900, AT3G29010, AT3G29070, AT3G30845, AT3G43110, AT3G44050, AT3G49200, AT3G52330, AT3G53611, AT3G53730, AT3G53950, AT3G53990, AT3G56350, AT3G56360, AT3G56460, AT3G56470, AT3G58320, AT3G61160, AT3G61826, AT3G61827, AT3G61829, AT3G62260, AT3G62640,
AT3G62650, AT3G63220, AT4G01180, AT4G01245, AT4G01610, AT4G03115, AT4G03120, AT4G03370, AT4G03965, AT4G04940, AT4G09649, AT4G10010, AT4G14290, AT4G14300, AT4G16490, AT4G17840, AT4G17940, AT4G18950, AT4G19830, AT4G22240, AT4G22580, AT4G24370, AT4G24380, AT4G26630, AT4G26830,
AT4G28260, AT4G30097, AT4G30100, AT4G30660, AT4G32060, AT4G32610, AT4G32620, AT4G32750, AT4G32760, AT4G36050, AT4G36648, AT4G36660, AT4G36945, AT4G36980, AT4G38060, AT4G38490, AT4G39170, AT4G39930, AT4G40065, AT4G40070, AT5G01350, AT5G02670, AT5G02680, AT5G02740, AT5G06480,
AT5G10340, AT5G10390, AT5G10650, AT5G13760, AT5G15610, AT5G15880, AT5G17560, AT5G19900, AT5G20190, AT5G20430, AT5G20790, AT5G24130, AT5G24870, AT5G25790, AT5G35540, AT5G37280, AT5G37290, AT5G37430, AT5G37667, AT5G37670, AT5G40570, AT5G40645, AT5G42330, AT5G42635, AT5G45410,
AT5G45670, AT5G51300, AT5G51570, AT5G52180, AT5G52550, AT5G52552, AT5G52840, AT5G53480, AT5G55840, AT5G57950, AT5G58740, AT5G58750, AT5G59020, AT5G59080, AT5G59230, AT5G59760, AT5G63940, AT5G64320, AT5G65040, AT5G65260, AT5G65300, AT5G65360, AT5G65660, AT5G66820, ATG8F,
ATPD, BAM1, BET10, BGLU29, bHLH11, BTI2, CARAB-AK-LYS, CAT8, CBL9, CHR42, CLH1, CLUB, CMPG2, CPA, CPN60B, cPT1, CSLD5, CYCA1;1, CYCB1;3, CYCB1;4, CYCB2;3, CYCP4;3, DAA1, DAD1, DGD1,
DiT1, DRS1, DSEL, ECT3, ECT4, EDA8, ELF5A-1, EMB2261, EMB2745, EXL4, FAH1, FRO7, ftsh7, ftsh9, GAMMA-TIP, GR-RBP3, GR-RBP6, GRF11, GRF2, GRP2B, GSA2, GTE2, GUT15, HAI2, HCA2,
HD2B, HIS4, HMGB4, HOG1, HOS3-1, HSP70, HTA7, HTB9, HTR11, HVA22G, IAA5, IAA9, ICK1, ICK5, IDD1, KRP6, LETM1, LGT9, LHCB4.1, LQY1, MBD4, MDP40, MGP1, MIR156h, MIR160a,
MIR844, MIZ1, MTO3, NHX1, NIMIN-2, NRPB7, NTMC2T5.2, NTMC2T6.2, ORS1, OVA5, OZF1, PAB2, PAB4, PAB8, PC-MYB1, PEX19-1, PEX19-2, PGM3, PHOS32, PHT3;2, PI4K GAMMA 7, PIPK10, POK2, POM1, POR C,
PP2-A1, PP2CA, PPa2, PPR336, PQL3, PRN, PRP40C, PUB38, RAB8, RABA4a, RALFL17, RBP45B, RFNR2, RID3, ROPGEF2, ROPGEF3, RPF3, RPL5B, RS2Z32, RTNLB3, SAHH2, SDH2-2, SERAT1;1, SNZ, SPP2,
SSE1, STOP1, STP11, SUMO1, SUMO3, SYP31, TIC, TIM44-1, TKL, TLP1, TMKL1, TOC1, TOC132, TOM1, TPLATE, TRFL5, TRM10, TUB6, UBC23, UBC25, UBP15, USP, WRKY11, WRKY17, ZYP1b

Regulon: ZML1 binding targets
Family: C2C2gata
Product: ZIM-like 1
GEO sample: GSM1925220
